keratan sulfate metabolic process
Homo sapiens, Harmonizome dataset GO Biological Process Annotations 2015

The chemical reactions and pathways involving keratan sulfate, a glycosaminoglycan with repeat units consisting of beta-1,4-linked D-galactopyranosyl-beta-(1,4)-N-acetyl-D-glucosamine 6-sulfate and with variable amounts of fucose, sialic acid and mannose units; keratan sulfate chains are covalently linked by a glycosidic attachment through the trisaccharide galactosyl-galactosyl-xylose to peptidyl-threonine or serine residues. (Gene Ontology, GO_0042339)

Link: http://amigo.geneontology.org/amigo/term/GO:0042339
Set type: biological process

Genes (32):
- B3GNT1
- B3GNT2 (UDP-GlcNAc:betaGal beta-1,3-N-acetylglucosaminyltransferase 2)
- B3GNT3 (UDP-GlcNAc:betaGal beta-1,3-N-acetylglucosaminyltransferase 3)
- B3GNT4 (UDP-GlcNAc:betaGal beta-1,3-N-acetylglucosaminyltransferase 4)
- B3GNT7 (UDP-GlcNAc:betaGal beta-1,3-N-acetylglucosaminyltransferase 7)
- B4GALT1 (beta-1,4-galactosyltransferase 1)
- B4GALT2 (beta-1,4-galactosyltransferase 2)
- B4GALT3 (beta-1,4-galactosyltransferase 3)
- B4GALT4 (beta-1,4-galactosyltransferase 4)
- B4GALT5 (beta-1,4-galactosyltransferase 5)
- B4GALT6 (beta-1,4-galactosyltransferase 6)
- CHST1 (carbohydrate sulfotransferase 1)
- CHST2 (carbohydrate sulfotransferase 2)
- CHST5 (carbohydrate sulfotransferase 5)
- CHST6 (carbohydrate sulfotransferase 6)
- FMOD (fibromodulin)
- GALNS (galactosamine (N-acetyl)-6-sulfatase)
- GLB1 (galactosidase beta 1)
- GNS (glucosamine (N-acetyl)-6-sulfatase)
- HEXA (hexosaminidase subunit alpha)
- HEXB (hexosaminidase subunit beta)
- KERA (keratocan)
- LUM (lumican)
- OGN (osteoglycin)
- OMD (osteomodulin)
- PRELP (proline and arginine rich end leucine rich repeat protein)
- SLC35D2 (solute carrier family 35 member D2)
- ST3GAL1 (ST3 beta-galactoside alpha-2,3-sialyltransferase 1)
- ST3GAL2 (ST3 beta-galactoside alpha-2,3-sialyltransferase 2)
- ST3GAL3 (ST3 beta-galactoside alpha-2,3-sialyltransferase 3)
- ST3GAL4 (ST3 beta-galactoside alpha-2,3-sialyltransferase 4)
- ST3GAL6 (ST3 beta-galactoside alpha-2,3-sialyltransferase 6)
